Organism: Homo sapiens
Source: miEAA, NPInter mature

microRNAs (26):
hsa-miR-146a-3p, hsa-miR-146b-5p, hsa-miR-188-3p, hsa-miR-199a-5p, hsa-miR-199b-5p, hsa-miR-224-5p, hsa-miR-3129-5p, hsa-miR-330-3p, hsa-miR-361-3p, hsa-miR-370-3p, hsa-miR-378a-5p, hsa-miR-378c, hsa-miR-378d, hsa-miR-378e, hsa-miR-378f, hsa-miR-378i, hsa-miR-449a, hsa-miR-449b-3p, hsa-miR-4676-3p, hsa-miR-4735-5p, hsa-miR-495-3p, hsa-miR-5688, hsa-miR-665, hsa-miR-6866-3p, hsa-miR-6893-3p,
hsa-miR-7153-5p

microRNA set: NONHSAG052918
